Organism: Homo sapiens
Source: Enrichr library Rummagene signatures
Set type: gene sets mined from supplementary tables of open-access papers
Resource: https://rummagene.com/

Labelled down (388):
SDCBP, CASP4, PDE5A, ACOX2, WNT5A, AKAP12, MDK, PCDH18, ADAM19, CACNB3, MAT2A, RCAN1, DAB2, SOCS5, PFN1, IFI44, FBXO32, LMNA, ATF3, HSPA8, KRTAP1-5, SLC14A1, GNG12, KRTAP1-1, RDH5,
KRTAP1-4, PLEKHF1, HSD17B11, GAS6, MYLK, MEGF6, KRTAP1-3, ANKRD13A, MME, NR2F2, ACTG1, ALPK2, RAI14, EPAS1, PRDM1, SMS, ADAMTSL1, AKR1C4, FHL2, LPIN1, LIPA, MARCHF4, CFH, STK17B, LAMB1,
TNFRSF14, POLR2L, THBS1, CTSV, PDGFRA, ZFP36L1, SMAGP, KIAA1217, PPP2R2B, FEZ1, PYHIN1, GNG11, RASD1, IFIT1B, PHLDA1, SRGN, ECM1, FLNC, ITGB5, RGS4, ZFP36, ACTA2, ESM1, MTSS1, TMEM158,
CCL2, CAVIN1, SGK1, AKR1C3, ITGB1, FST, AKR1B1, IRS1, RRAGC, ACTB, NEXN, GBP1, COMMD7, TUBA1A, SPRY2, DKK3, TM4SF1, STMN3, RAB7B, CAST, ATP6V0E2, MVP, CAMK2N1, SVEP1, NFIB,
SYT11, B4GALT5, SLC1A3, CABLES1, ARID5B, SYNC, IFIT1, CAV1, FLOT2, HMGA1, COLEC12, CCBE1, COL14A1, MAP1B, BGLAP, ACSS2, PLAAT3, ADAMTS5, SH3BP4, TFRC, OLFML3, FOS, AK5, ESYT1, CDC42EP3,
TAGLN, BDNF, CYP1B1, TXNRD1, SOX11, DOP1B, BNC2, CD44, G6PD, CALD1, GPNMB, UBASH3B, MAP4K4, ANTXR2, STAMBPL1, MNDA, VAMP5, CNTNAP1, MFAP5, DRAM1, CRIM1, FOXQ1, FBLN1, SNTB1, VCL,
SEMA5A, CTSK, PPP1R15A, PYCARD, CXCL12, CTXN1, PGD, CTSB, GPX1, MARCKS, NTNG1, UGCG, BASP1, ANGPT1, CCDC9B, PEA15, SQSTM1, GBP3, TNFAIP8, VEGFC, CBR3, ATP9A, GBP2, PSME1, NRP1,
TENM4, RRAS2, MOCS1, NTM, NT5E, TMEM119, RPS6KA2, TJP1, MYH9, KAT2B, TAP1, IGFBP6, ELOVL6, FMNL2, EGR2, SLC2A14, EBF1, SYTL2, SELENOP, HSPH1, TMEM200A, CPEB1, TRIOBP, GPX4, SUGCT,
PRUNE2, MXRA8, TNC, SLC2A3, PLAU, NHS, FTH1, CCND1, PITX1, LOXL1, EBF3, ITGA3, MYL9, RBPJ, MAPKAPK3, NINJ1, TEAD2, DOCK10, LGALS1, SFRP4, TMSB4X, JUN, RGL1, LXN, MOXD1,
LRRC20, EVA1A, ECI2, SLIT2, CASP5, LIMA1, PRRX1, EFNB2, NR4A2, ERRFI1, STRADB, IGFBP4, HMOX1, B2M, TCF12, CLDN11, RND3, LDLR, ZSWIM4, ADD3, NDP, ASAP1, IL17D, HEPH, SCARA3,
ADAMTS1, S100A16, CLMP, CTNNAL1, SLC2A6, TAGLN2, DOCK11, CEMIP, ITGBL1, TNFRSF19, MYH10, C1R, KCNK2, MYOF, ANXA2, PTP4A2, PLAT, GLRX, CPA4, MACIR, PLEKHG4, AKR1C1, BCAR3, CITED2, PDE7B,
RAB32, LARP6, LDB2, CMKLR2, LAMA3, CHI3L1, RFTN1, CFI, GLIPR1, QPCT, AHNAK, FJX1, PLCB1, CUL4B, CDH11, KCTD12, BDKRB1, DUSP1, ARHGEF3, UBE2L6, IGF2BP3, LYPD1, CAPG, DUSP6, TOX2,
ALDH1A3, ZYX, ISG15, CNN2, RGMB, TKT, ALDH3A2, ANXA2P2, IFFO1, NPC1, NABP1, GEM, INSIG1, ARHGAP22, ZMIZ1, GYPC, CDH2, SHISAL1, SPOCD1, ATP6V1B2, FNBP1, ANKRD29, MT2A, ADAM9, AKR1C2,
SPRY1, VCAM1, EXT1, FOSB, ABLIM1, LAMA4, KRT19, CD248, TPM1, PLPP3, FYCO1, CNKSR3, FBN2, TPM4, FAR2, GLIPR2, PRSS23, FBLN5, TMSB15A, GPR162, S100A4, CTSL, MCL1, IL6, LGALS3BP,
KLF6, DPYSL2, ITPRIP, EFEMP1, MT1X, KITLG, KCNJ2, TAF9B, COPRS, NQO1, ALDH7A1, CS, NTN4, DCBLD2, TGFBR3, GAS1, DUSP5, VAT1, UCHL1, HEG1, NETO2, LAMP2, EHD1, KLF9, STING1,
FHOD3, SVIL, ENC1, ABCA1, NFKBIZ, PSMB8, IRX3, LPXN, LRRC32, GPD1L, MET, EGR1, LRRN3

Set: PMC7566571-supp 075176.120 Supplemental Tables.xlsx-Supplemental Table S9-DOWN In MSC Chondrogenesis 420
Study: PMC7566571
